Organism: Homo sapiens
Source: DSigDB
Evidence: PubChem bioassay activity

Targets (4):
- NR3C1 (nuclear receptor subfamily 3 group C member 1): Potency 1.693 uM; Potency 4.3593 uM
- AR (androgen receptor): Ratio Potency (uM) 3.73897 uM
- ESR1 (estrogen receptor 1): Potency 0.5956 uM; Potency 0.9521 uM; Ratio Potency (uM) 3.00771 uM; Potency 3.4627 uM
- NFE2L2 (NFE2 like bZIP transcription factor 2): Potency 12.1847 uM; Ratio Potency (uM) 12.1847 uM

Compound: pregnenolone
